# interneuron migration (GO:1904936)

Organism: Homo sapiens
Source: miEAA, GO Annotations indirect mature

microRNAs (11):
hsa-miR-4677-5p, hsa-miR-649, hsa-miR-576-5p, hsa-miR-7156-5p, hsa-miR-335-5p, hsa-miR-4743-3p, hsa-miR-6739-3p, hsa-miR-4652-3p, hsa-miR-3065-5p, hsa-miR-7159-5p, hsa-miR-4273
